Organism: Homo sapiens
Source: Enrichr library DisGeNET
Set type: genes associated with a disease
Resource: https://www.disgenet.org

Genes (26):
BCL2, CCN2, COL1A2, COMP, CSF3, CXCL8, CXCL9, DCN, DEFB103A, DEFB103B, FLI1, IFNA13, IFNG, IL6, ITGAV, ITGB5, LMNA, MIR155, MMP1, MMP11, SKOR1, SMAD7, SPARC, TGFB1, TNF,
TP53

Set: Localized scleroderma
